microRNA set: MAST4
Species: Homo sapiens
Database: miEAA, miRTarBase mature

microRNAs (4):
hsa-miR-1-3p, hsa-miR-26b-5p, hsa-miR-324-3p, hsa-miR-98-5p
